peptidyl-aspartic acid autophosphorylation (GO:1990938)
Homo sapiens, miEAA, GO Annotations indirect mature

microRNAs (2):
hsa-miR-615-3p, hsa-miR-193b-3p
